GOBP_POSITIVE_REGULATION_OF_OXIDOREDUCTASE_ACTIVITY
Mus musculus, MSigDB 2026.2.Mm, GO biological process

positive regulation of oxidoreductase activity

Exact source: GO:0051353

Members (30):
Akt1, Alox5, Atp7a, Ccs, Coa8, Cyba, Ddah1, Esr1, Fdx1, Gch1, Gnai2, Gnai3, Hsp90aa1, Il13, Kras, Lgals9, Lypla1, Myo5a, Nmt1, Nod1, Nos3, Park7, Ptk2b, Rfk, Rgn,
Ripk3, Sdhaf4, Sirt3, Tnf, Zdhhc21
